# 5'-3' RNA polymerase activity

Organism: Arabidopsis thaliana
Source: Gene Ontology annotations
Aspect: molecular function
Evidence codes: EXP inferred from experiment; IEA electronic annotation; TAS traceable author statement

Catalysis of the reaction: nucleoside triphosphate + RNA(n) = diphosphate + RNA(n+1); the synthesis of RNA from ribonucleotide triphosphates in the presence of a nucleic acid template, via extension of the 3'-end.

Genes annotated directly (2):
- AT5G15700 (DNA/RNA polymerases superfamily protein): enables, TAS PMID:18567673; IEA
- NRPB1 (RNA polymerase II large subunit): enables, EXP PMID:19110459; IEA

Genes annotated directly: enables, IEA (21):
- AT2G19910 (RNA-dependent RNA polymerase family protein)
- AT2G19920 (RNA-dependent RNA polymerase family protein)
- AT2G19930 (RNA-dependent RNA polymerase family protein)
- MGP3 (male gametophyte defective 3)
- NRPA1 (nuclear RNA polymerase A1)
- NRPA2 (nuclear RNA polymerase A2)
- NRPB2 (DNA-directed RNA polymerase family protein)
- NRPC1 (nuclear RNA polymerase C1)
- NRPC2 (nuclear RNA polymerase C2)
- NRPD1A (nuclear RNA polymerase D1A)
- NRPD1B (nuclear RNA polymerase D1B)
- NRPD2A (nuclear RNA polymerase D2A)
- NRPD2B (nuclear RNA polymerase D2B)
- RDR1 (RNA-dependent RNA polymerase 1)
- RDR2 (RNA-dependent RNA polymerase 2)
- RDR6 (RNA-dependent RNA polymerase 6)
- rpoA (RNA polymerase alpha subunit)
- rpoB (RNA polymerase beta subunit)
- rpoC1 (RNA polymerase beta' subunit)
- rpoC2 (RNA polymerase beta'' subunit)
- SCA3 (DNA/RNA polymerases superfamily protein)

Further genes annotated to more specific terms (35):
- AT3G02420 (dihydroflavonol 4-reductase/flavanone protein)
- AT1G30680 (toprim domain-containing protein)
- AT1G61700 (RNA polymerases N / 8 kDa subunit)
- SIG4 (sigma factor 4)
- NRPB6B (RNA polymerase Rpb6)
- NRPB9B (RNA polymerases M/15 Kd subunit)
- SIGE (sigma factor E)
- POLA3 (DNA primase POLA3)
- RPB5C (RNA polymerase II fifth largest subunit, C)
- AT4G07950 (DNA-directed RNA polymerase, subunit M, archaeal)
- SIGC (RNApolymerase sigma-subunit C)
- NRPB6A (RNA polymerase Rpb6)
- NRPB8A (RNA polymerase Rpb8)
- RPC14 (RNApolymerase 14 kDa subunit)
- AT3G25940 (TFIIB zinc-binding protein)
- AT3G16680 (DNA binding / DNA-directed RNA polymerase)
- NRPB9A (RNA polymerases M/15 Kd subunit)
- NRPB4 (RNA polymerase II, Rpb4, core protein)
- NRPB12 (DNA directed RNA polymerase, 7 kDa subunit)
- RPB5E (RNA polymerase II fifth largest subunit, E)
- RPAC43 (RNA polymerase I subunit 43)
- SIGF (RNApolymerase sigma-subunit F)
- NRPB8B (RNA polymerase Rpb8)
- AT1G53690 (DNA directed RNA polymerase, 7 kDa subunit)
- SIGA (sigma factor A)
- NRPE3B (DNA-directed RNA polymerase family protein)
- NRPE5 (Eukaryotic rpb5 RNA polymerase subunit family protein)
- NRPB11 (DNA-directed RNA polymerase, RBP11-like protein)
- NRPB3 (DNA-directed RNA polymerase family protein)
- ATRPAC42 (DNA-directed RNA polymerase family protein)
- SIG2 (RNApolymerase sigma subunit 2)
- AT1G01210 (DNA-directed RNA polymerase, subunit M, archaeal)
- RPB5D (RNA polymerase II fifth largest subunit, D)
- NRPB5 (Eukaryotic rpb5 RNA polymerase subunit family protein)
- NRPB10 (RNA polymerases N / 8 kDa subunit)

Identifier: GO:0034062
Parent terms: is a RNA polymerase activity
Child terms with annotated genes: DNA-directed RNA polymerase activity (52); RNA-directed RNA polymerase activity (6)
